HOXB3 (homeobox B3)
Homo sapiens, ChEA3 tissue library, ovary

Content: genes co-expressed with the factor in samples of this tissue

Co-expressed genes (300):
HOXB2, HOXB6, HOXB5, HOXB8, RP11-810K23.10, MAB21L1, RP11-578F21.9, AC009120.3, HOXB9, HOXB7, HOXB4, RP11-746P2.3, CPT1B, C19orf18, MAST2, CCDC137, RP11-810K23.9, RBMXP4, LYG1, CXADRP3, CDC50B, LAPTM4B, DDX42, GGTA2P, RPS17P11,
RP11-323I15.3, COX5BP2, GOLGA8A, SNRPCP3, HOXC6, CYCSP34, HMGB3P18, LMNB1, CTD-3199J23.6, RP11-392E22.5, CBX8, BNIP3P15, RP11-494O16.3, GS1-304P7.1, ST8SIA6, PGPEP1L, PABPC1, RP11-467L13.4, RPS26P4, SHISAL2B, RP11-927P21.11, LOXL4, ZNF692, AC006026.9, TRGV6,
AC132008.1, BRINP3, LBX1, FMN1, RP11-669B18.1, BRD7, DDX43P3, ARHGAP11B, EIF4A3, ARMC9, RP11-79D8.2, HAPLN4, ABCA4, TAS2R5, NTF4, PABPC1P4, DCBLD1, HGF, UNC93B6, ARL4C, MIEN1, TUBB7P, RBM17P1, PAX6, KAZN,
MSRB3, RP11-213G2.5, CD70, STARD3, SEPHS1, SGCZ, RP11-1072C15.7, EBF4, DBIP2, FBF1, CHST14, MAB21L2, RPL12P16, FOXN4, NSD2, PSMD3, RTN2, PPP2R2C, RP11-561C5.4, SYBU, TERF1P2, RBM17P4, RP11-758N13.3, RBM25, ANO3,
NUCLEOLIN, RP11-552J9.1, C21orf58, GLI1, AC144568.4, NPPA, RIOX1, LURAP1, RP11-927P21.8, VN1R37P, RP11-49K24.5, PPIAP20, AL590762.7, CCNG2P1, SIRT7, RP3-382I10.3, LTO1P1, BNIP3P23, CTD-2126E3.5, HMGB2P1, MAN1A2P1, RP11-328P23.2, RP11-478C6.6, RABGAP1, LHX8,
CDC25B, MRPL40P1, RP11-318C24.1, RPL12P47, NUTF2P6, LOC102724594, SLC10A4, LUC7L3, RP11-117N2.2, FZD8, DIRAS1, RIPPLY2, ZAR1, CTD-2207O23.12, SPOCK2, DDX11, RPS23P3, SIX1, JMY, NAT10, NR2C1, AC005363.9, AC010150.1, RBBP8, PEBP1P1,
CYSLTR2, MEST, RP11-310E22.6, RP11-438N5.2, BLOC1S4, CTB-161M19.1, HAND2, AL355480.3, AC131056.6, KLHL17, NR2F1, KLHL23, DEFB109D, AF146191.6, ARHGEF11, RP11-12A20.12, AC119403.1, AC073464.7, RP11-667M19.1, PRSS3P4, APLP2, AC093899.3, MT-CO3, MED1, PDZK1,
ACACA, PCDHGC3, VN1R107P, PCDHB16, UPF3AP3, CABP7, TAF15, NPIPB3, RP11-369J21.13, IQGAP3, CYP4F33P, UCK2, OR7E154P, UBQLN2, RP4-604G5.3, RP11-58A17.3, SUGP2, SATB1, NAA40, ZNF239, DCAF16, RP11-566K19.9, RP11-290L1.4, BNIP3P11, INSL5,
PBX3, TEX15, CGB7, HNRNPA3, RP13-512J5.1, RNPEP, HSFX2, RAVER2, EMP1, MRPL15P1, GS1-304P7.2, ZFP62, NOP56P1, RP11-502M1.1, AC138028.1, MLLT10P2, MTATP6P27, R3HCC1, STMN1P1, VMO1, RP11-141C7.5, NASP, KAZALD1, ITPRIPL1, MSL1,
SLIT2, CXXC4, CTD-2160D9.1, CENPB, PAPLN, CTD-3018O17.5, MTDH, BRCA1, TBX2, ATP8B2, UBTFL10, NOP56P3, RP11-776K3.1, PLA2G3, BNIP3P7, DDX39AP1, PLPPR3, IQCE, HNRNPU, GOPC, SMARCE1, ARMCX2, MED15P9, XXBAC-BPG170G13.31, FTLP10,
MTND1P23, SNX18P5, ANKRD34A, RP11-397J20.1, NES, BNIP3P6, AC005786.3, PCM1, DLX2, NF1P8, BNIP3P18, PRPSAP1, FOXK2, PABPC1L, RBM41, CBX1, SAMD1, HAPLN1, RP11-161H23.8, HMGN1P8, COL11A1, RP11-552F3.12, RP11-475I24.9, RP5-882O7.1, LLNLF-191C12.1,
HNRNPA3P12, NUS1, RP5-935K16.2, CHST2, AMTN, ACSL3, DGKE, SOX7, GOLGA8B, RP13-104F24.3, HNRNPA1P4, ARMCX4, MSH6, SOCS2, CTB-60B18.23, RP11-583F2.6, ALX3, CALCOCO2, SLC29A2, C22orf46P, BAZ1B, BRICD5, IPO9, AC009963.3, ZCCHC2
